Set: niemann-pick disease
Species: Homo sapiens
Database: Harmonizome dataset DISEASES Text-mining Gene-Disease Association Evidence Scores
Description: OMIM mapping confirmed by DO. [SN]. (Human Disease Ontology, DOID_14504)
Set type: disease
Association: gene-disease associations from automated text-mining of biomedical literature
Measurement: association by text-mining

Genes (87):
SMPD1, NPC1, NPC2, CHIT1, SMPD2, NPB, HEXA, M6PR, UGCG, RAB9A, NPC1L1, GDI2, PLA2G15, ABCA1, GBA1, APOD, PRSS30P, CCL18, SLC75A1, ASAH1, VPS4A, GAA, PSAP, UGT8, ACP3,
LY96, SERPINA4, LCAT, ARSH, GALC, HCRT, GAL3ST1, GLB1, LPA, NR1H2, TMPRSS13, HMGCR, PSMD4, SREBF1, HSPBP1, CALB1, ARSA, PVALB, INSIG1, SERPINB8, CDK5, B4GALNT1, SOAT1, GM2A, GRIA3,
CTSS, IL6ST, BCL11B, SLC5A7, LDLR, CAV1, MT3, LAMP1, APOE, CNP, OSTC, GRIA4, ETFA, KIF11, NAGLU, TPP1, CTSB, TRADD, APTX, NAGA, KLK8, SKAP2, APOA1, SI, SORT1,
NR1H3, GBE1, GRIA2, PTGS1, LRP6, ABCG5, CNOT2, ICAM1, HSPA4, STAR, FTL, GALNS
